HOXC5 (homeobox C5)
Homo sapiens, TransmiR v3, ChIP-seq

Level 1: binding at a predicted promoter (31):
- hsa-mir-3648-2
- hsa-mir-4503
- hsa-mir-3909
- hsa-mir-5186
- hsa-mir-30c-1
- hsa-mir-125b-1
- hsa-mir-603
- hsa-mir-10526
- hsa-mir-4999
- hsa-mir-30e
- hsa-mir-4706
- hsa-mir-4485
- hsa-mir-6784
- hsa-mir-1296
- hsa-mir-3140
- hsa-mir-568
- hsa-mir-3142
- hsa-mir-6843
- hsa-mir-3197
- hsa-mir-6814
- hsa-mir-146a
- hsa-mir-10396a
- hsa-mir-4796
- hsa-mir-3614
- hsa-mir-1234
- hsa-mir-3605
- hsa-mir-1293
- hsa-mir-12136
- hsa-mir-4635
- hsa-mir-584
- hsa-mir-661

Level 2: binding at a promoter supported by high-throughput data (23):
hsa-let-7a-2 hsa-mir-100 hsa-mir-1255a hsa-mir-21 hsa-mir-30b hsa-mir-30d hsa-mir-3607 hsa-mir-3611 hsa-mir-3654 hsa-mir-3940 hsa-mir-4691 hsa-mir-5187 hsa-mir-636 hsa-mir-6516 hsa-mir-6802 hsa-mir-6803 hsa-mir-6804 hsa-mir-6848 hsa-mir-6849 hsa-mir-6878 hsa-mir-7113 hsa-mir-8066 hsa-mir-939
